Set: Lymphocytic Infiltration
Species: Homo sapiens
Database: Harmonizome dataset DisGeNET Gene-Disease Associations
Link: https://www.disgenet.org/browser/0/1/0/C1262091
Set type: disease
Association: gene-disease associations curated from genetic association studies
Measurement: genetic association by data aggregation from genome-wide association and other genetic association studies

Genes (81):
- IL5 (interleukin 5)
- CXCL8 (C-X-C motif chemokine ligand 8)
- SULT1E1 (sulfotransferase family 1E member 1)
- MAPT (microtubule associated protein tau)
- CD8A (CD8 subunit alpha)
- APAF1 (apoptotic peptidase activating factor 1)
- POLE (DNA polymerase epsilon, catalytic subunit)
- TNFSF9 (TNF superfamily member 9)
- MUC5AC (mucin 5AC, oligomeric mucus/gel-forming)
- CD274 (CD274 molecule)
- CXCL13 (C-X-C motif chemokine ligand 13)
- HLA-B (major histocompatibility complex, class I, B)
- PDCD1 (programmed cell death 1)
- CD247 (CD247 molecule)
- ERBB2 (erb-b2 receptor tyrosine kinase 2)
- ATF7IP (activating transcription factor 7 interacting protein)
- CCK (cholecystokinin)
- CD86 (CD86 molecule)
- CCL3 (C-C motif chemokine ligand 3)
- MS4A1 (membrane spanning 4-domains A1)
- GLB1 (galactosidase beta 1)
- ATN1 (atrophin 1)
- TSHR (thyroid stimulating hormone receptor)
- IL6 (interleukin 6)
- IFNA13 (interferon alpha 13)
- LTA (lymphotoxin alpha)
- ITIH4 (inter-alpha-trypsin inhibitor heavy chain 4)
- ESR1 (estrogen receptor 1)
- HLA-DPB1 (major histocompatibility complex, class II, DP beta 1)
- CTSS (cathepsin S)
- NEU1 (neuraminidase 1)
- CTLA4 (cytotoxic T-lymphocyte associated protein 4)
- CCL18 (C-C motif chemokine ligand 18)
- CCND1 (cyclin D1)
- MRC1 (mannose receptor C-type 1)
- EPAS1 (endothelial PAS domain protein 1)
- KRT20 (keratin 20)
- FGF2 (fibroblast growth factor 2)
- MLH1 (mutL homolog 1)
- RORA (RAR related orphan receptor A)
- PCNA (proliferating cell nuclear antigen)
- TLR1 (toll like receptor 1)
- SLAMF8 (SLAM family member 8)
- POU5F1 (POU class 5 homeobox 1)
- IL1RN (interleukin 1 receptor antagonist)
- GEM (GTP binding protein overexpressed in skeletal muscle)
- CXCR3 (C-X-C motif chemokine receptor 3)
- GBP1 (guanylate binding protein 1)
- CXCR4 (C-X-C motif chemokine receptor 4)
- TIGIT (T cell immunoreceptor with Ig and ITIM domains)
- SFTPD (surfactant protein D)
- CCL5 (C-C motif chemokine ligand 5)
- OCLN (occludin)
- IGF2 (insulin like growth factor 2)
- CXCR5 (C-X-C motif chemokine receptor 5)
- RAG2 (recombination activating 2)
- TNF (tumor necrosis factor)
- THBS1 (thrombospondin 1)
- CCR7 (C-C motif chemokine receptor 7)
- AOC3 (amine oxidase copper containing 3)
- IDO1 (indoleamine 2,3-dioxygenase 1)
- IFNA1 (interferon alpha 1)
- BRAF (B-Raf proto-oncogene, serine/threonine kinase)
- FOXP3 (forkhead box P3)
- TG (thyroglobulin)
- CXCL12 (C-X-C motif chemokine ligand 12)
- PDGFRA (platelet derived growth factor receptor alpha)
- CXCL10 (C-X-C motif chemokine ligand 10)
- TMEM60 (transmembrane protein 60)
- TPO (thyroid peroxidase)
- CCL17 (C-C motif chemokine ligand 17)
- GZMB (granzyme B)
- SSB (small RNA binding exonuclease protection factor La)
- TP53 (tumor protein p53)
- KIR3DL1 (killer cell immunoglobulin like receptor, three Ig domains and long cytoplasmic tail 1)
- IFNG (interferon gamma)
- ERCC1 (ERCC excision repair 1, endonuclease non-catalytic subunit)
- IL17A (interleukin 17A)
- BRCA1 (BRCA1 DNA repair associated)
- BMP6 (bone morphogenetic protein 6)
- WAS (WASP actin nucleation promoting factor)
